iModulon: XisF4-1 iModulon
Species: Pseudomonas aeruginosa PAO1
Database: iModulonDB, dataset precise411
Regulator: CueR or XisF4
Function: Excision of Pf4 prophage
Category: Prophages
Overlap with the known regulon: precision 8%, recall 32%
Method: independent component analysis of an RNA expression compendium
Expression variance explained: 0.53%

Member genes:
- ygdP (PA0336): RNA pyrophosphohydrolase [Replication, recombination and repair]
- rpoH (PA0376): RNA polymerase sigma factor RpoH [Transcription]
- pilG (PA0408): pilus biosynthesis/twitching motility protein PilG [Transcription]
- PA0529: hypothetical protein [Function unknown]
- PA0665: iron-sulfur cluster insertion protein ErpA [Energy production and conversion]
- coaB (PA0723): phage coat protein B
- PA0724: phage coat protein A
- PA0725: hypothetical protein [Function unknown]
- PA0726: hypothetical protein [Function unknown]
- PA0728: bacteriophage integrase [Replication, recombination and repair]
- algU (PA0762): RNA polymerase sigma factor AlgU [Transcription]
- mucA (PA0763): sigma factor AlgU negative regulator MucA [Signal transduction mechanisms]
- rsmA (PA0905): carbon storage regulator [Translation, ribosomal structure and biogenesis]
- pqsE (PA1000): thioesterase PqsE [Function unknown]
- PA1053: hypothetical protein [Cell wall/membrane/envelope biogenesis]
- fliC (PA1092): B-type flagellin [Cell motility]
- PA1095: B-type flagellar protein FliS [Cell motility]
- PA1112b: hypothetical protein
- PA1137: oxidoreductase [Energy production and conversion]
- PA1198: hypothetical protein [Cell wall/membrane/envelope biogenesis]
- PA1283: transcriptional regulator [Transcription]
- PA1414: hypothetical protein
- anr (PA1544): transcriptional regulator Anr [Transcription]
- PA1592: hypothetical protein
- PA1677: hypothetical protein [Secondary metabolites biosynthesis, transport, and catabolism]
- PA1746: hypothetical protein [Function unknown]
- oprF (PA1777): outer membrane porin F [Cell wall/membrane/envelope biogenesis]
- clpX (PA1802): ATP-dependent protease ATP-binding subunit ClpX [Post-translational modification, protein turnover,and chaperones]
- PA1832: protease [Post-translational modification, protein turnover,and chaperones]
- bkdA2 (PA2248): 2-oxoisovalerate dehydrogenase subunit beta [Energy production and conversion]
- PA2562: hypothetical protein [Function unknown]
- clpA (PA2620): ATP-binding protease component ClpA [Post-translational modification, protein turnover,and chaperones]
- PA2621: ATP-dependent Clp protease adapter protein Clp [Function unknown]
- icd (PA2623): isocitrate dehydrogenase [Energy production and conversion]
- PA2631: acetyltransferase [Function unknown]
- nuoA (PA2637): NADH-quinone oxidoreductase subunit A [Energy production and conversion]
- himA (PA2738): integration host factor subunit alpha [Transcription]
- rpmI (PA2742): 50S ribosomal protein L35 [Translation, ribosomal structure and biogenesis]
- infC (PA2743): translation initiation factor IF-3 [Translation, ribosomal structure and biogenesis]
- thrS (PA2744): threonine--tRNA ligase [Translation, ribosomal structure and biogenesis]
- PA2805: hypothetical protein [Function unknown]
- PA2974: hydrolase [Function unknown]
- PA3009: hypothetical protein
- PA3031: hypothetical protein [Function unknown]
- wbpM (PA3141): nucleotide sugar epimerase/dehydratase WbpM [Carbohydrate transport and metabolism]
- PA3205: hypothetical protein [Cell motility]
- PA3307: hypothetical protein
- PA3309: hypothetical protein [Signal transduction mechanisms]
- PA3349: chemotaxis protein [Cell motility]
- flgM (PA3351): protein FlgM [Transcription]
- PA3352: hypothetical protein [Cell motility]
- amrZ (PA3385): alginate and motility regulator Z [Function unknown]
- PA3413: hypothetical protein [Function unknown]
- PA3529: peroxidase [Post-translational modification, protein turnover,and chaperones]
- bfrB (PA3531): bacterioferritin [Inorganic ion transport and metabolism]
- PA3574a: copper chaperone CopZ [Inorganic ion transport and metabolism]
- PA3601: 50S ribosomal protein L31 type B [Translation, ribosomal structure and biogenesis]
- PA3662: hypothetical protein
- PA3732: hypothetical protein [Function unknown]
- PA3819: hypothetical protein [Function unknown]
- PA3920: metal transporting P-type ATPase [Inorganic ion transport and metabolism]
- oprG (PA4067): outer membrane protein OprG [Cell wall/membrane/envelope biogenesis]
- rplV (PA4258): 50S ribosomal protein L22 [Translation, ribosomal structure and biogenesis]
- PA4364: hypothetical protein [Function unknown]
- groES (PA4386): co-chaperonin GroES [Post-translational modification, protein turnover,and chaperones]
- PA4421: cell division protein MraZ [Transcription]
- PA4452: hypothetical protein [Signal transduction mechanisms]
- PA4463: hypothetical protein [Translation, ribosomal structure and biogenesis]
- clpB (PA4542): chaperone protein ClpB [Post-translational modification, protein turnover,and chaperones]
- rplU (PA4568): 50S ribosomal protein L21 [Translation, ribosomal structure and biogenesis]
- PA4611: hypothetical protein [Function unknown]
- secG (PA4747): preprotein translocase subunit SecG [Intracellular trafficking, secretion, and vesicular transport]
- PA4878: transcriptional regulator [Transcription]
- azu (PA4922): azurin [Energy production and conversion]
- PA4943: GTP-binding protein [Function unknown]
- hfq (PA4944): RNA-binding protein Hfq [Translation, ribosomal structure and biogenesis]
- miaA (PA4945): tRNA delta(2)-isopentenylpyrophosphate transferase [Nucleotide transport and metabolism]
- pilO (PA5042): type 4 fimbrial biogenesis protein PilO [Cell motility]
- pilM (PA5044): type 4 fimbrial biogenesis protein PilM [Cell motility]
- hemB (PA5243): delta-aminolevulinic acid dehydratase [Coenzyme transport and metabolism]
- PA5275: frataxin-like protein [Inorganic ion transport and metabolism]
- lppL (PA5276): lipopeptide LppL [Cell motility]
- glnK (PA5288): nitrogen regulatory protein P-II 2 [Transcription]
- PA5446: hypothetical protein [Function unknown]
- PA5494: hypothetical protein [Function unknown]
- PA5524: short-chain dehydrogenase [Lipid transport and metabolism]
- tonB1 (PA5531): transporter TonB [Intracellular trafficking, secretion, and vesicular transport]
